GO term: negative regulation of leukocyte activation
Species: Mus musculus
Database: Gene Ontology annotations
Description: Any process that stops, prevents, or reduces the frequency, rate, or extent of leukocyte activation.
Identifier: GO:0002695
Synonyms: down regulation of leukocyte activation; down-regulation of leukocyte activation; downregulation of leukocyte activation; negative regulation of immune cell activation; negative regulation of leucocyte activation
Parent terms: is a negative regulation of immune system process; is a regulation of leukocyte activation; is a negative regulation of cell activation
Regulates: negatively regulates leukocyte activation
Child terms with annotated genes: negative regulation of myeloid dendritic cell activation (4); negative regulation of mast cell activation (11); negative regulation of macrophage activation (19); negative regulation of lymphocyte activation (183); negative regulation of monocyte activation (3); negative regulation of neutrophil activation (6); negative regulation of eosinophil activation (1)
Aspect: biological process
Evidence codes: IEA electronic annotation; ISO sequence orthology; ISS sequence or structural similarity

Genes annotated directly (3):
- Cd200 (CD200 molecule): involved in, IEA
- Gper1 (G protein-coupled estrogen receptor 1): involved in, ISS; IEA; ISO
- Il4 (interleukin 4): involved in, IEA

Further genes annotated to more specific terms (210):
Adgrf5, Adora2a, Anxa1, Arg1, Arg2, Ascl2, Atm, Axl, Bank1, Bcl6, Bmp4, Bpi, Btk, Btla, Btn2a2, Casp3, Cbfb, Cbl, Cblb, Cd200l1, Cd200l2, Cd24a, Cd274, Cd276, Cd300a,
Cd300lf, Cd37, Cd44, Cd69, Cd74, Cd80, Cd84, Cd86, Cdkn2a, Ceacam1, Cebpb, Clec12a, Clec4g, Clnk, Cnr1, Cnr2, Crtam, Csk, Cst7, Ctla4, Ctsg, Cx3cl1, Dapl1, Dlg1, Dlg5,
Dtx1, Dusp22, Dusp3, Enpp3, Erbb2, Fam76b, Fas, Fbxo38, Fbxo7, Fcgr2b, Fer, Fgl1, Fgl2, Fgr, Flt3, Fn1, Foxj1, Foxp3, Fyn, Gal, Gimap3, Gimap5, Gli3, Glmn, Gnrh1,
Gpnmb, Grn, H2-Aa, Havcr2, Hfe, Hlx, Hmgb1, Hmgb3, Hspb1, Id2, Ido1, Ifnb1, Ihh, Il10, Il2, Il20rb, Il2ra, Il4i1, Il4ra, Ildr2, Inpp5d, Irf1, Itch, Jak3, Klhl22,
Lag3, Laptm5, Lax1, Ldlr, Lgals1, Lgals3, Lgals9, Lilrb4a, Loxl3, Lrfn5, Lrrc32, Lst1, Lyn, Mad1l1, Mapk3, Marchf7, Mdk, Mertk, Milr1, Ndfip1, Nfkbid, Nr1d1, Nr1h3, Nrarp, Pag1,
Parp3, Pawr, Pdcd1, Pdcd1lg2, Pde5a, Peli1, Pf4, Pglyrp1, Pglyrp2, Pglyrp3, Pglyrp4, Pibf1, Pkn1, Pla2g2d, Pla2g2f, Pla2g5, Prdm1, Prdx2, Prkaa1, Prkar1a, Prnp, Ptpn11, Ptpn2, Ptpn22, Ptpn6,
Rabgef1, Rag2, Rc3h1, Rc3h2, Rhbdd3, Ripor2, Runx1, Runx3, Samsn1, Scgb1a1, Scrib, Sdc4, Sfrp1, Sftpd, Shh, Siglech, Skint2, Slc4a2, Slfn1, Smad7, Socs1, Socs5, Socs6, Sox11, Spn,
Src, Stat5a, Syt11, Tafa3, Tarm1, Tbc1d10c, Tbx21, Tff2, Tgfb1, Tigit, Tmem131l, Tnfaip3, Tnfaip8l2, Tnfrsf13b, Tnfrsf14, Tnfrsf21, Tnfsf18, Tnfsf4, Tspan32, Twsg1, Tyro3, Tyrobp, Ufl1, Usp5, Vsig4,
Vsir, Vtcn1, Xcl1, Ywhag, Zbtb7b, Zc3h12a, Zc3h12d, Zc3h8, Zfp35, Zfp608
